Organism: Homo sapiens
Source: Gene Ontology annotations
Aspect: biological process
Evidence codes: IBA biological aspect of ancestor; IC inferred by curator; IMP mutant phenotype; TAS traceable author statement

Genes annotated directly (3):
- CAMKK2 (calcium/calmodulin dependent protein kinase kinase 2): involved in, IMP PMID:26103054; IBA
- IRGM (immunity related GTPase M): involved in, IMP (happens during cellular response to starvation) PMID:25891078
- PRKAA1 (protein kinase AMP-activated catalytic subunit alpha 1): involved in, TAS PMID:21768291; IC PMID:22012985; IMP PMID:26103054

GO term: CAMKK-AMPK signaling cascade
The series of molecular signals in which calmodulin-dependent protein kinase activity enabled by a CAMKK directly activates an AMPK. The cascade begins with calmodulin binding calcium which in turn binds CAMKK enabling its calmodulin-dependent protein kinase activity. The cascade ends with AMP-activated protein kinase activity.
Identifier: GO:0061762
Parent terms: is a calcium-mediated signaling
